# keratinization

Organism: Rattus norvegicus
Source: Gene Ontology annotations
Aspect: biological process
Evidence codes: IBA biological aspect of ancestor; IDA direct assay; IEA electronic annotation; ISO sequence orthology

The process in which the cytoplasm of the outermost cells of the vertebrate epidermis is replaced by keratin. Keratinization occurs in the stratum corneum, feathers, hair, claws, nails, hooves, and horns.

Genes annotated directly (6):
- AABR07033579.3: involved in, IEA
- Cdh3 (cadherin 3): involved in, ISO
- Il1a (interleukin 1 alpha): involved in, IDA PMID:20385541
- Krt16 (keratin 16): involved in, ISO
- Krt2 (keratin 2): involved in, IBA; ISO
- Krtap6-5: involved in, IEA

Genes annotated directly: involved in, IBA (18):
Krt1, AABR07001416.1, Krt78, Krt6a, Krt6c, Krt73, Krt7, Krt75, LOC102553726, Krt80, Krt90, Krt77, Krt84, Krt82, Krt5, Krt4, LOC120093742, Krt72

Genes annotated directly: acts upstream of or within, ISO (4):
Abca12, Sfn, Sharpin, Krt17

Further genes annotated to more specific terms (9):
Casp14, Cers3, Cyp26b1, Flg, Krt10, Sprr1a, Sprr2a2, Tgm1, Tmem79

Identifier: GO:0031424
Parent terms: is a multicellular organismal process; part of keratinocyte differentiation
Child terms with annotated genes: cornification (11)
